ZNF202 (zinc finger protein 202)
Homo sapiens, ChEA3 tissue library, liver

Content: genes co-expressed with the factor in samples of this tissue

Co-expressed genes (300):
PRPF39 NFRKB ZNF222 ZNF223 TOE1 SF3B2 RBM39 HNRNPDL ZNF165 VCP MIS12 SLC25A36 ZNF419 ZNF547 MOSPD1 SCMH1 IGF2BP2 ZNF177 HSPA5 MAGED4B ANAPC4 NT5C2 DDOST ZNF558 TSPYL2
DAGLB NAP1L4P1 GGA3 RCBTB1 ASXL1 MBD1 MSANTD2 PDIA6 CCAR2 HSP90B1 EDA2R CNOT11 CRELD2 TNFRSF10B ZNF263 STT3A FNBP4 ACIN1 TCP1 XPO5 PPP4R3A RPRM AEN NCBP2 THOC1
IQCB1 NSMAF MIA-RAB4B ZNF607 DDX56 HYOU1 COL4A5 DOCK3 UTP6 BRICD5 ZSCAN12 SNX32 DNAJB11 CLDN18 CCNJ ZNF841 TRNP1 FAM219B ZNF195 MSTO2P KDM1A CDRT4 OFD1 SLC7A6OS PDIA4
MUTYH ZNF614 PUM3 NRDC CAPRIN2 TOP3B ZDHHC7 RNF214 HNRNPA1P27 COL4A6 ZBTB40 AC226119.4 IWS1 ZSCAN4 WDR27 GNB3 PGBD1 ZSCAN12P1 CCT6A JPT2 PKDCC PLEKHH1 ADPGK DDIT3 TMEM50B
SF3B1 C10orf88 MMS19 MANF E2F6 CXCL17 DDX42 SLC1A3 TBC1D3K INTS4 MUS81 PGF CATSPERH OCRL HNRNPA1P64 HSPA4 RFX6 THOC5 PRDM10 METTL3 CDK5RAP1 MAGED1 NAT9 AC013268.3 FAR1
GTPBP4 GGTLC5P PDIA3 FYRD1 ZNF211 EIF3B EXOSC10 THRAP3 MICAL2 STT3B ERCC3 LHFPL2 CEP95 LGI4 DUSP13B STK39 SF3A3 LCN9 RPN2 DHX32 ZNF45 PRSS46P EXOC1 S100A13 RP11-228M15.1
THUMPD2 IST1 ZNF146 ZNF432 MSTO1 ALDH18A1 OTX2 ATP2A2 IL37 MTA2 FAF2 VN1R81P CTD-2503O16.1 AP1G2 SLC39A7 INTS9 CASK BAX BTAF1 RP11-417L14.1 UBE2FP3 STX3 ESRP1 SLC9A6 OTUD5
DDX24 AKAP8 MARS1 CHST10 DPY19L3 H2AP ZNF761 TPD52L2 POLR2B IPPK CCNL2 ZBTB9 LMBR1L EXT2 TMED9 EWSR1 YARS1 HSP90AB1 RPL39P36 OSBPL2 EPCAM SPINT1 FLRT3 AFP CRELD1
CSTF2 GNL2 DDB2 GULP1 UBQLN4 PHF1 BLMH CPSF4 RP11-420K14.1 MAK16 EIF3D CTBP2 CDK8 PDCD11 ZNF473 VAT1 ZNF248 OGFOD1 KCND1 ARFIP2 JMJD6 ZSCAN20 PCYT1A SLC7A6 EBF4
DHX38 RADX SAFB NOL8 AL355480.4 MAP3K7 SUCO KCNAB3 YTHDF1 SEC31A ZNF204P RAB15 KDM5C AC078899.3 PHF23 SPINK1 GUCA1B KARS1 POFUT2 MAST2 TPM3P6 CCDC93 SLC9A5 NT5DC2 TCERG1
UBE2Q2 LRRC23 CPNE1 TTLL4 SMARCAD1 ZNF304 DRAXINP1 DCAF5 USP48 GTF2IP4 TTC17 ZBTB49 PRPF4 RBM6 TOP6BL TCEAL9 ZNF317 GPC3 NFYA LYG1 CNKSR1 SEC61A1 SUPT7L AC112497.1 PIGG
ZNF227 DDX27 SUPT20H DHX15 VN1R51P DAZAP1 ACTR8 MOGS DDX31 ALOX15B KHDRBS1 PVR MS4A18 ZNF502 RNPS1 IGF2BP1 ZNF256 OR8Q1P ZSWIM5P2 CNOT6 ERMP1 AC003682.17 DDB1 CH17-248H7.2 TRIP10
